Organism: Homo sapiens
Source: Enrichr library Rummagene kinases
Set type: gene sets mined from supplementary tables of open-access papers
Resource: https://rummagene.com/

Genes (63):
ATP5F1B ATP5MC1 ATP5MC3 ATP5MG ATP5MGL ATP5MJ ATP5PB ATP5PF CKMT2 COX4I1 COX5A COX5B COX7A1 COX7A2 COX7A2P2 COX7B COX7C COX8A CYC1 CYCS DECR1 DLAT EIF3K ENDOG ETFB
ETFDH GOT1 GOT2 HADH IMMT LYPLA1 MDH1 MPC2 MRPL12 MRPS12 MTX2 MYL3 NDUFA1 NDUFA6 NDUFAB1 NDUFB3 NDUFB6 NDUFS1 NDUFS3 NDUFV2 PDHA1 PPIF PPM1B PPP2R3A SDHB
SLC16A1 SLC25A12 SLC25A4 SUCLA2 TCAP TIMM8A UQCRB UQCRC1 UQCRFS1 UQCRFS1P1 VDAC3 VEGFA WIPI1

Set: PMC8200445-JCSM-12-629-s002.xlsx-RET Vs disuse-Unnamed 41 RET
Study: PMC8200445
